euchromatin
Rattus norvegicus, Gene Ontology annotations

A dispersed and relatively uncompacted form of chromatin that is in a transcription-competent conformation.

Identifier: GO:0000791
Synonyms: transcriptionally active chromatin
Parent terms: is a chromatin
Aspect: cellular component
Evidence codes: IBA biological aspect of ancestor; IDA direct assay; IEA electronic annotation; ISO sequence orthology; ISS sequence or structural similarity

Genes annotated directly (21):
- Nsmf (NMDA receptor synaptonuclear signaling and neuronal migration factor): located in, IDA PMID:18303947
- H1f4 (H1.4 linker histone, cluster member): is active in, IBA
- Dnmt3a (DNA methyltransferase 3 alpha): located in, ISS PMID:12138111
- Vdr (vitamin D receptor): located in, IDA PMID:8392883
- Ogt (O-linked N-acetylglucosamine (GlcNAc) transferase): located in, IDA PMID:10580430
- H1f5 (H1.5 linker histone, cluster member): is active in, IBA
- Psip1 (PC4 and SRSF1 interacting protein 1): located in, IDA PMID:21345933
- H1f2 (H1.2 linker histone, cluster member): is active in, IBA | located in, ISO
- Skic8 (SKI8 subunit of superkiller complex): located in, ISS; ISO
- H4f3 (H1.3 linker histone, cluster member): is active in, IBA | located in, ISO
- Jak2 (Janus kinase 2): located in, IDA PMID:8756581
- Hsf1 (heat shock transcription factor 1): located in, IDA PMID:18997291
- Sp1 (Sp1 transcription factor): is active in, IEA; ISO
- Pelp1 (proline, glutamate and leucine rich protein 1): located in, ISS; ISO
- Ppargc1a (PPARG coactivator 1 alpha): located in, IDA PMID:17870059
- Uhrf1 (ubiquitin-like with PHD and ring finger domains 1): located in, ISS; ISO
- Prdx1 (peroxiredoxin 1): located in, IDA PMID:14623930
- Rbmxl1 (Rbmx like 1): located in, ISS
- Trnp1 (TMF1-regulated nuclear protein 1): colocalizes with, IEA | located in, ISO
- H1f1 (H1.1 linker histone, cluster member): is active in, IBA | located in, ISO
- Dntt (DNA nucleotidylexotransferase): located in, IDA PMID:8825066

Genes annotated directly: located in, IEA; ISO (23):
Pou4f2, Aff4, Cbx2, Cecr2, Ell, Creb1, Exosc3, Setd5, Zc3h8, Trim24, Skic3, Kmt2e, H2ab2, Ctr9, Alkbh1, Trim28, Klf4, Ice2, Exosc10, Ruvbl2, Polr2a, Ice1, Exosc4

Genes annotated directly: located in, ISO (26):
Ankrd2, Ash2l, Bcas3, Cbx3, Ctnnb1, Esr1, Exosc5, H1f0, H2az1, Hif1a, Id2, Jun, Myc, Myod1, Nr1h4, Padi2, Rbmx, Rnf2, Rrp1b, Setd1a, Sirt1, Smarca4, Tbp, Tcf23, Tcf3,
Tcf7
